Pathway: Methadone Metabolism Pathway
Species: Rattus norvegicus
Database: SMPDB, Enrichment Map gene sets
Identifier: SMP0000624
Note: members projected from human orthologs

Genes (6):
Cyp2b2 Cyp2d4 Cyp3a9 Grin1 Grin2a Oprm1
